Organism: Homo sapiens
Source: Enrichr library Rare Diseases AutoRIF ARCHS4 Predictions
Set type: genes associated with a disease
Resource: https://amp.pharm.mssm.edu/geneshot/

Genes (200):
ABCC8, ABHD12, ABR, ACAN, ADAMTS2, ADCYAP1, AKAP11, ALCAM, AMPD3, ANKH, ANO5, ARHGEF10L, ARHGEF11, ATP6V0A1, ATP6V1B2, ATP9A, BCL2L2, BMP5, BMPR2, BSN, CADPS, CAMK2N1, CASR, CBX6, CCR5,
CD274, CD68, CDC42BPB, CDH22, CIROZ, CLIP2, CNTN1, COL16A1, COL1A1, CPE, CTIF, CTSB, CTSZ, CXCL3, CYP1B1, DAGLA, DNAJC3, DRAM1, DSP, EFR3A, ENPP2, ENTPD3, EPB41L1, EPB41L3, ERO1B,
FBLN2, FGF14, FKBP9, FMN2, FNIP2, FXYD2, G6PC2, GAD2, GCH1, GCK, GNAO1, GNAS, GPR84, HADH, HIPK2, HTRA1, IAPP, ICAM1, IDS, IER3, IGIP, IL1B, INS-IGF2, ITGBL1, KCNK16,
KCNK3, KCNMA1, KIF3C, LAMP1, LGMN, LILRB4, LONRF2, LRP1, LTBP2, MAFA, MAFB, MAP1A, METRNL, MFSD6, MLXIPL, MMP14, MMP19, MMP9, MRAS, MRC2, MSC, MXRA7, MXRA8, NAGLU, NCS1,
NFASC, NIPAL4, NKX2-2, NPTN, NPTX2, PAK3, PAPSS2, PARM1, PARVB, PCSK1, PDX1, PDXK, PER3, PEX5L, PFKFB2, PFKFB3, PGRMC2, PLAUR, PLCXD3, PLD3, PLEKHA6, PLEKHM2, PREPL, PRNP, PRUNE2,
PTEN, PTPRN, PTPRN2, PXDC1, QPCT, RAB3B, RAB7B, RAPH1, RASGRF1, RGL1, RIN2, RNF19B, RRAGD, RTN4, RUSC2, SAR1B, SCG3, SCG5, SCGN, SEC22B, SEMA6B, SERINC1, SERPINB2, SGPP2, SH3PXD2A,
SHISAL1, SHISAL2B, SHTN1, SIRPA, SLC25A34, SLC2A13, SLC2A6, SLC30A8, SLC41A2, SLC43A2, SLC6A17, SLC7A8, SMPD1, SNAP25, SNAP91, SNX9, SOD2, SPHK1, SPRYD3, ST8SIA3, STX1A, STXBP1, SUSD4, SUSD6, SYT13,
SYT14, SYT7, TBC1D24, TESK1, TIMP2, TMED6, TMEM179, TMOD2, TNF, TNS3, TP53INP2, TPD52, TRAF1, TSPYL1, TTLL7, UCN3, UNC13A, UNC80, WFS1, WI2-1896O14.1, WNT4, WSB2, WSCD2, ZFYVE28, ZNF483

Gene list: Chromosome 7 trisomy 7q
